Organism: Sus scrofa
Source: Gene Ontology annotations
Aspect: biological process
Evidence codes: IBA biological aspect of ancestor; IEA electronic annotation

Genes annotated directly (6):
- ADI1 (acireductone dioxygenase 1): involved in, IEA; IBA
- AHCY (adenosylhomocysteinase): involved in, IBA
- APIP (APAF1 interacting protein): involved in, IEA; IBA
- ENOPH1 (enolase-phosphatase 1): involved in, IEA; IBA
- MRI1 (methylthioribose-1-phosphate isomerase 1): involved in, IBA; IEA
- MTAP (methylthioadenosine phosphorylase): involved in, IBA

GO term: L-methionine cycle
A cyclic series of interconversions involving S-adenosyl-L-homocysteine, L-homocysteine, L-methionine and S-adenosyl-L-methionine (SAM). Couples utilization of the methyl group of SAM with recycling of the homocysteinyl group and regeneration of L-methionine.
Identifier: GO:0033353
Synonyms: activated methyl cycle; S-adenosylmethionine cycle; SAM cycle
Parent terms: is a L-methionine metabolic process; is a modified amino acid metabolic process; is a purine ribonucleoside metabolic process; is a S-adenosylmethionine metabolic process; is a homocysteine metabolic process
